regulation of intestinal absorption
Rattus norvegicus, Gene Ontology annotations

Any process that modulates the frequency, rate or extent of intestinal absorption.

Identifier: GO:1904478
Parent terms: is a regulation of digestive system process
Regulates: regulates intestinal absorption
Child terms with annotated genes: regulation of intestinal D-glucose absorption (2); negative regulation of intestinal absorption (5); positive regulation of intestinal absorption (5); regulation of intestinal lipid absorption (14)
Aspect: biological process
Evidence codes: IMP mutant phenotype; ISO sequence orthology

Genes annotated directly (2):
- Abcb1a (ATP binding cassette subfamily B member 1A): involved in, IMP PMID:22049154
- Epb41 (erythrocyte membrane protein band 4.1): involved in, ISO

Further genes annotated to more specific terms (17):
Abcg2, Abcg5, Abcg8, Apoa1, Apoa2, Apoa4, Cldn15, Cldn2, Cyp8b1, Dgat1, Enpp7, Hamp, Isx, Lep, Lpcat3, Prap1, Soat2
